GO term: basal dendrite
Species: Gallus gallus
Database: Gene Ontology annotations
Description: A dendrite that emerges near the basal pole of a neuron. In bipolar neurons, basal dendrites are either on the same side of the soma as the axon, or project toward the axon.
Identifier: GO:0097441
Synonyms: basilar dendrite
Parent terms: is a dendrite
Aspect: cellular component
Evidence codes: IEA electronic annotation

Genes annotated directly (1):
- SLC4A10 (solute carrier family 4 member 10): located in, IEA
